GO term: galactoside binding
Species: Drosophila melanogaster
Database: Gene Ontology annotations
Description: Binding to a glycoside in which the sugar group is galactose.
Identifier: GO:0016936
Parent terms: is a carbohydrate derivative binding
Aspect: molecular function
Evidence codes: IBA biological aspect of ancestor; IDA direct assay

Genes annotated directly (2):
- CG11374 (uncharacterized protein): enables, IBA
- galectin (galectin): enables, IDA PMID:11809773; IBA
